microRNA set: GO0071340 skeletal muscle acetylcholine gated channel clustering
Species: Mus musculus
Database: miEAA, miRWalk GO mature

microRNAs (2):
- mmu-miR-301b-3p
- mmu-miR-541-5p
